Organism: Homo sapiens
Source: Harmonizome dataset NURSA Protein Complexes
Set type: protein complex
Association: protein-protein complex associations by identification of protein in complex recovered using IP-MS
Measurement: protein complex by immuno-precipitation followed by mass spectrometry

Genes (242):
TSR1 LARS1 HSPH1 FLNA RARS1 EEF1A2 PCBP2 ANK1 HNRNPM PCBP1 PRAG1 YWHAZ TUBGCP2 NEDD1 MAPK8IP3 RUVBL2 HSPA4 TUBB4B TFG RPL17 MARS1 TUBGCP3 KCTD20 CNOT1 UBAP2L
DDX20 TJP2 BAIAP2 TUBB7P CUL4A AIMP2 CLINT1 PLEKHA6 EIF4G3 KIF14 RPS3 CLIP1 MOV10 HSP90AB1 EIF4A1 RPLP0 SCAPER DDX3Y XRCC4 AGAP1 DARS1 TUBGCP4 MED15 UBQLN1 H4C1
PLEKHA5 TRIP13 TUBA4A YWHAG TBC1D7 RAB37 KIF3A WDR48 NPM1 RPLP2 LMNA TUBGCP6 KIF3C WWC3 TUBB6 BAG3 TOP2B RPS14 SSBP1 EIF4A3 MAP1S SAMHD1 HSPA8 C4A CCAR2
IARS1 DNAJA1 ANXA2 CTNNAL1 TUBG1 CIT GTF3C3 LYZ BAG2 AHNAK ARHGEF18 HSPA2 ACTB RPL7 EIF4E TUBB3 TJP3 LSM12 ZNF598 MARK3 H2AC7 PDZD11 FTH1 SRPK1 PABPC1
SORBS2 YWHAE DCTPP1 RPS8 TUBA1C COPZ1 EPRS1 TUBB EIF4A2 UBA52 CENPE RPS13 DCD RPS7 CDC42BPG HSPA1L PRDX1 NACC1 KIFC3 TXN DDB1 CLCF1 SYNCRIP EIPR1 YBX1
TSC2 EIF4G1 AGAP3 H2AZ2 KIF17 GCH1 KAT8 EEF1A1 GEMIN4 SHROOM3 RPS17 PABPC4 RPLP1 PDE3A RPS23 RPS3A CEP170 G3BP2 RPL13 NEK9 TUBA3E ASF1B RPS2 PRKAR2B PICALM
IGFBP3 VIM ELOB RGPD8 CAD KIF26B RPS25 RPL10A RPS16 SRP14 PABPC1L GOLGA4 VPS53 KIF3B ARHGEF28 DYNLL2 VPS52 AKAP13 CAMSAP2 IQGAP1 NAP1L4 RPS20 RPL12 C4B YWHAB
MZT1 HSPB1 ESM1 GORAB HSPA5 GAPDH ACTG1 TRA2A EIF3C GTF3C5 TUBG2 HSPA1B ZBTB1 RPL11 PKP3 HSPA1A MAP7 EIF6 TRIM21 RPL27A ATXN2L KIFAP3 CLASP1 RPS4X S100P
ACTG2 MB21D2 MZT2B BTBD10 RPL37A YWHAQ RPS19 EML3 PRDX4 TUBGCP5 HSPA6 RPS12 RPL22 MAP4 KIF7 TUBB2A RPS4Y1 RPL21 SHROOM2 NUFIP2 MSL2 S100A10 NUCLEOLIN SH3KBP1 HNRNPU
PRKAR2A TRIM28 IGF2BP1 GEMIN5 KARS1 CLASP2 TJP1 RPL8 KNSTRN PABPC3 TSC1 ARHGEF2 RPL30 LARP1 TLK1 H2BC13 SPAG9

Set: BL5638 (AKAP13)
